cone matrix sheath
Sus scrofa, Gene Ontology annotations

A biochemically and structurally distinct domain of the retinal interphotoreceptor matrix that is specifically associated with cone photoreceptor cell inner and outer segments.

Identifier: GO:0090658
Parent terms: is a cellular anatomical structure; part of interphotoreceptor matrix
Aspect: cellular component
Evidence codes: IBA biological aspect of ancestor; IDA direct assay

Genes annotated directly (1):
- RBP3 (retinol binding protein 3): is active in, IBA | located in, IDA PMID:21935947
